Disease: dystonia 16
Species: Homo sapiens
Database: Rat Genome Database disease ontology annotations
Description: A multifocal dystonia that is characterized by early-onset progressive limb dystonia, laryngeal and oromandibular dystonia, and parkinsonism, and that has material basis in autosomal recessive inheritance of homozygous mutation in the protein activator of interferon induced protein kinase EIF2AK2 (PRKRA) gene on chromosome 2q31.
Identifier: DOID:0090048
Synonyms: DYT16; MIM:612067; PRKRA-RELATED CONDITION
Parent terms: is a autosomal recessive disease; is a multifocal dystonia
Evidence codes: EXP inferred from experiment; IAGP association of genotype and phenotype

Genes annotated directly (1):
- PRKRA (protein activator of interferon induced protein kinase EIF2AK2): EXP from CTD PMID:25554729; IAGP from ClinVar; IAGP from OMIM; 4 more
